calcium channel regulator activity
Bos taurus, Gene Ontology annotations

Modulates the activity of a calcium channel.

Identifier: GO:0005246
Parent terms: is a ion channel regulator activity
Child terms with annotated genes: calcium channel inhibitor activity (10)
Aspect: molecular function
Evidence codes: IBA biological aspect of ancestor; IEA electronic annotation; ISS sequence or structural similarity

Genes annotated directly (5):
- CACNG1 (calcium voltage-gated channel auxiliary subunit gamma 1): enables, ISS; IBA
- STIM1 (stromal interaction molecule 1): enables, IEA; ISS; IBA
- PRKG1 (protein kinase cGMP-dependent 1): enables, ISS
- CABP2 (calcium binding protein 2): enables, ISS; IBA
- CACNB3 (calcium voltage-gated channel auxiliary subunit beta 3): enables, ISS

Genes annotated directly: enables, IEA (9):
- CACNG7 (calcium voltage-gated channel auxiliary subunit gamma 7)
- GRM2 (glutamate metabotropic receptor 2)
- CACNG4 (calcium voltage-gated channel auxiliary subunit gamma 4)
- GRM7 (glutamate metabotropic receptor 7)
- CAV3 (caveolin 3)
- PRKCB (protein kinase C beta)
- A0AAF6ZA83
- STIM2 (stromal interaction molecule 2)
- CALM2 (calmodulin 2)

Genes annotated directly: enables, IBA (8):
- CABP1 (calcium binding protein 1)
- CABP4 (calcium binding protein 4)
- CABP5 (calcium binding protein 5)
- CACNG6 (calcium voltage-gated channel auxiliary subunit gamma 6)
- RRAD (RRAD, Ras related glycolysis inhibitor and calcium channel regulator)
- STAC (SH3 and cysteine rich domain)
- STAC3 (SH3 and cysteine rich domain 3)
- STIMATE (STIM activating enhancer)

Further genes annotated to more specific terms (9):
- MCUB (mitochondrial calcium uniporter dominant negative subunit beta)
- SLC30A1 (solute carrier family 30 member 1)
- TNNI3 (troponin I3, cardiac type)
- LOC783879 (glutathione S-transferase mu 1)
- A0AAA9S9T4
- PHPT1 (phosphohistidine phosphatase 1)
- FKBP1B (FKBP prolyl isomerase 1B)
- FKBP1A (FKBP prolyl isomerase 1A)
- PACSIN3 (protein kinase C and casein kinase substrate in neurons 3)
